# ATP hydrolysis activity

Organism: Aspergillus nidulans FGSC A4
Source: Gene Ontology annotations
Aspect: molecular function
Evidence codes: IBA biological aspect of ancestor; IDA direct assay; IEA electronic annotation; IMP mutant phenotype; ISS sequence or structural similarity

Catalysis of the reaction: ATP + H2O = ADP + H+ phosphate. ATP hydrolysis is used in some reactions as an energy source, for example to catalyze a reaction or drive transport against a concentration gradient.

Genes annotated directly (9):
- ANIA_00228 (MCM DNA helicase complex subunit MCM6): contributes to, IEA | enables, IEA
- ANIA_03451 (condensin subunit YCS4): contributes to, IEA
- ANIA_04265 (condensin subunit BRN1): contributes to, IEA
- ANIA_05992 (mini-chromosome maintenance complex protein 7): contributes to, IEA | enables, IEA
- ANIA_06070 (MCM DNA helicase complex subunit MCM4): contributes to, IEA
- ANIA_10497 (MCM DNA helicase complex subunit MCM3): contributes to, IEA | enables, IEA
- atp9: contributes to, IMP PMID:144864
- kipA (protein kipA): enables, IDA PMID:21785949; IBA
- nudA (dynein heavy chain): enables, IDA PMID:17237507

Genes annotated directly: enables, IEA (161):
ANIA_01708, pxa1, pmcB, ANIA_01591, ANIA_03619, ANIA_10202, ANIA_03070, ANIA_04859, ANIA_02491, atrF, ANIA_04557, ANIA_10917, ANIA_06614, ANIA_10949, ANIA_04315, ANIA_09342, ANIA_00948, ANIA_06988, ANIA_00561, has1, ANIA_10982, ANIA_03134, rvb1, ANIA_06642, hsp60,
ANIA_08941, rpt1, rpt3, ANIA_08864, ANIA_02963, dbp7, ANIA_07246, ANIA_06099, ANIA_08957, sudA, ANIA_08344, ANIA_02646, sub2, ANIA_05278, AN0122, ANIA_08150, atm1, atrC, dbp2, mrh4, hsp88, ANIA_06512, ANIA_05899, ANIA_07879, ANIA_04723,
ANIA_03952, ANIA_06303, dbp3, ANIA_00318, ANIA_05797, rpt4, ANIA_03117, ANIA_01904, ku70, ANIA_06779, ANIA_03131, ANIA_08892, ANIA_03329, ANIA_07839, ANIA_00225, dbp10, ANIA_06112, ANIA_05676, ANIA_03247, mph1, pmcA, tif1, ANIA_04091, atrB, ANIA_01628,
rvb2, ANIA_05617, pif1, ctpA, ANIA_06718, atrD, ANIA_04236, ANIA_06369, dbp5, rok1, ANIA_02918, ANIA_05743, ANIA_00126, ded1, ANIA_01564, ANIA_05588, ctf18, ANIA_07370, ANIA_01014, ANIA_06443, ANIA_06397, ANIA_02149, ANIA_06237, ANIA_06316, prp5,
ANIA_00381, ANIA_07676, ANIA_05536, ANIA_07091, pmr1, ANIA_02011, mdr2, ANIA_08153, ANIA_01256, ANIA_02213, ANIA_01240, pmcC, ANIA_02827, ku80, dbp9, ANIA_08219, ANIA_05194, ANIA_00771, ANIA_01207, ANIA_02210, ANIA_07994, dbp8, ANIA_09344, ANIA_00015, ANIA_00404,
dbp4, ANIA_05713, pim1, ANIA_03615, ANIA_00673, ANIA_06517, mak5, fal1, ANIA_06436, ANIA_03797, prp28, ANIA_06651, ANIA_08812, ANIA_00847, ANIA_08064, ANIA_00587, ANIA_08860, ANIA_02255, ANIA_06263, ANIA_01851, atrA, ANIA_07549, ANIA_03608, nbp35, hmt1,
ANIA_10367, ANIA_01174, ANIA_04187, ANIA_04365, ANIA_07047, ANIA_07729, ANIA_04749, ANIA_00866, ANIA_02969, ANIA_05088, ANIA_08813

Genes annotated directly: enables, IBA; IEA (20):
- ANIA_00349 (putative ATP-dependent Clp protease)
- ANIA_00858 (chaperone ATPase HSP104)
- ANIA_01366 (putative AAA family ATPase/60S ribosome export protein Rix7)
- ANIA_03061 (AAA family ATPase VPS4)
- ANIA_03098 (AAA family ATPase SEC18)
- ANIA_03691 (putative AAA family ATPase)
- ANIA_04616 (protein ssz1)
- ANIA_06310 (AAA family ATPase midasin)
- ANIA_06700 (putative translation elongation factor eEF-3)
- ANIA_07029 (AFG1 family ATPase)
- ANIA_10170 (YchF/Obg family ATPase)
- ANIA_10191 (chromatin segregase YTA7)
- ANIA_11227 (uncharacterized protein)
- bipA (Hsp70 family chaperone bipA)
- get3
- hsp70 (molecular chaperone Hsp70)
- hsp78 (chaperone ATPase HSP78)
- hsp90 (chaperone Hsp90)
- pex1 (AAA family ATPase peroxin 1)
- pex6 (AAA family ATPase peroxin 6)

Genes annotated directly: enables, IBA (13):
- ANIA_00692 (Ygr210 GTPase family protein)
- ANIA_01255 (chromatin-remodeling ATPase CHD1)
- ANIA_01956 (putative chromatin remodeling complex subunit (Chd3))
- ANIA_03124 (kinesin family protein)
- ANIA_03721 (kinesin family protein)
- ANIA_04439 (nicotinamide-nucleotide adenylyltransferase)
- ANIA_05343 (protein kinA)
- ANIA_06875 (kinesin family protein)
- kipB (kinesin family protein kipB)
- klpA
- triA (putative mRNA capping nucleoside-triphosphatase)
- uncA (kinesin-3 motor protein uncA)
- uncB (kinesin-3 family protein uncB)

Genes annotated directly: enables, IEA; ISS (4):
acnA rad5 rrp3 spb4

Genes annotated directly: enables, IBA; IEA; ISS (4):
- swr1 (protein swr1)
- cdc48 (AAA family ATPase CDC48)
- ino80 (chromatin-remodeling ATPase INO80)
- AN6010

Identifier: GO:0016887
Synonyms: adenosine 5'-triphosphatase activity; adenosine triphosphatase activity; adenosinetriphosphatase activity; ATP hydrolase activity; ATP phosphohydrolase activity
Parent terms: is a ribonucleoside triphosphate phosphatase activity; part of ATP-dependent activity
